Organism: Arabidopsis thaliana
Source: Gene Ontology annotations
Aspect: biological process
Evidence codes: IMP mutant phenotype

Genes annotated directly (5):
- IOS1 (Leucine-rich repeat protein kinase family protein): involved in, IMP PMID:27317676
- MAPKKK5 (mitogen-activated protein kinase kinase kinase 5): involved in, IMP PMID:27679653
- OCP3 (overexpressor of cationic peroxidase 3): involved in, IMP PMID:21564353
- PEN3: involved in, IMP PMID:23815470
- RLM3 (disease resistance protein (TIR-NBS class)): acts upstream of or within, IMP PMID:18397376

GO term: regulation of defense response by callose deposition
Any process that modulates the frequency, rate or extent of defense response by callose deposition.
Identifier: GO:2000071
Parent terms: is a regulation of defense response; is a regulation of localization
Regulates: regulates defense response by callose deposition
